Gene set: PMC4890987 F13
Species: Homo sapiens
Database: Enrichr library PFOCR Pathways 2023
Study: PMC4890987
Set type: genes read from a pathway figure of a published paper
Resource: https://pfocr.wikipathways.org/

Genes (9):
- ABLIM1 (actin binding LIM protein 1)
- ATF4 (activating transcription factor 4)
- CCR7 (C-C motif chemokine receptor 7)
- CTCF (CCCTC-binding factor)
- LEF1 (lymphoid enhancer binding factor 1)
- LRRFIP2 (LRR binding FLII interacting protein 2)
- PKIA (cAMP-dependent protein kinase inhibitor alpha)
- SMAD4 (SMAD family member 4)
- STMN1 (stathmin 1)
